Organism: Homo sapiens
Source: ChEA3 tissue library, muscle
Content: genes co-expressed with the factor in samples of this tissue

Co-expressed genes (300):
RHOG, GRINA, MED15, SLC35C1, ZNF598, TMEM184B, SLC9A1, SNAPC2, R3HDM4, GNB2, SCAMP2, ZYX, TMEM214, TFE3, ZDHHC8, KXD1, RAB11FIP5, GAS2L1, STX5, YIPF3, SCAMP4, MGAT1, CSNK1D, TICAM1, SYVN1,
SORBS3, MAPK7, ARHGDIA, MAP1S, BORCS8-MEF2B, TMEM256-PLSCR3, ZFPL1, RBCK1, RASSF1, MINK1, TMEM222, BET1L, RAB5C, HDAC7, KDELR1, C11orf68, MAPK3, UBTD1, IKBKG, CDC42EP1, SRPRA, TMEM115, ACD, FBRS, SLC10A3,
PPP1R18, GORASP2, PIP5K1C, CAPZB, RAC1, WIZ, ELK1, C11orf24, GPR137, AP2A1, KLF16, ZDHHC18, SLC39A13, CHMP1A, LMF2, BAX, OTUD5, SLC75A1, PRAF2, INTS15, PPDPF, ATN1, TNFRSF1A, RFNG, GNAI2,
SLC38A12, RRAS, CYB5R3, ZMIZ2, SIRT6, ABL1, PCGF2, PIAS3, CLPTM1, PLPPR2, RIPOR1, UBE2I, RAB35, CANT1, PPP1R11, GNA12, CIB1, SHKBP1, CHTF8, HM13, SYDE1, LRFN3, RHBDF1, CLIP3, PHF1,
PLBD2, ZNF580, GIT1, RNF26, TRIM8, CDR2L, SLC35H1, SDF4, POLR2E, CAPN1, ZNF581, HEBP1, MOSPD3, SF3B4, SRM, ENTREP3, TPRA1, SLC29A3, RNF187, ZDHHC5, EFEMP2, EHD2, COASY, ATP6V0C, SCAF1,
AGPAT1, CRTC2, TPD52L2, TRIM26, SSH3, GNL1, SPRYD3, SLC61A1, CFAP184, RRAGA, MBOAT7, DLGAP4, B4GALT2, INF2, TBC1D10A, UBE2J2, SF3A2, PML, C17orf100, PI4K2A, RIN3, KCTD11, FBXL6, MYD88, RAB11B,
ALG3, FAM174C, FHIP2B, ATG13, GMEB2, RING1, TRMT61A, CAPNS1, MEN1, TRAF7, WIPI2, RUSC1, TEX261, UBE2Z, NPR2, NPDC1, SIGIRR, MLF2, DAP, TAF6, RPL28, SH3GL1, SUPT5H, RMDN3, SLC45A1,
PIGT, ABHD14B, CREB3L1, BCL9L, LDOC1, PPP2R5B, LRP10, POFUT2, TBC1D9B, GPR108, TATDN2, CSK, PHF13, PTPN23, CIC, RCE1, CIZ1, SLC35A2, MOB3A, MARVELD1, PHLDA3, GLIS2, SPSB1, RUSF1, PLD2,
RER1, NADK, JOSD2, PGLS, MGAT4B, CD81, NUMBL, SUFU, LRRC8A, IP6K1, IMPDH1, EHD1, STAU1, ARL8A, SKI, AP2A2, SLC52A2, RTL8C, SGSH, PPARD, PRKCD, UBALD1, FKBP8, ATXN2L, RNH1,
PRKD2, SLC35B2, BRI3, TAGLN2, ERF, DDA1, PTMS, ZNF408, MAN2B1, KLHL17, RAVER1, KIF3C, CLSTN1, NCDN, TPP1, PMM1, RAB24, AGAP3, SLC1A5, NDST2, ELF4, MTX1, SHISA5, BBC3, VAT1,
ZC3H7B, POLDIP3, SEC61A1, ARSA, CDC42EP2, NCLN, TBC1D25, ADISSP, DPM2, SRXN1, MIER2, EMD, RPUSD1, SZRD1, CD151, CEP170B, GFUS, WASF2, CAMKK2, TRPV4, CNOT3, C1QTNF12, CSNK1G2, RARA, CERCAM,
WFS1, ELOVL1, STX10, ARFGAP1, TPRG1L, CTSA, GNB1, HPS1, MMP17, MAPK11, DCTD, TRAPPC1, RANBP3, NSMF, GMPPA, SMPD1, GRN, SMPD4, YKT6, TRIP6, RNPEP, RAB43, STXBP1, TMEM39B, CTIF

Transcription factor: RELA (RELA proto-oncogene, NF-kB subunit)
